Compound: bavarostat
Species: Homo sapiens
Database: Probes & Drugs

Targets (7):
- HDAC11 (histone deacetylase 11): biochemical pActivity 5.0
- HDAC4 (histone deacetylase 4): biochemical pActivity 6.55
- HDAC5 (histone deacetylase 5): biochemical pActivity 4.72
- HDAC6 (histone deacetylase 6): inhibitor; biochemical pActivity 7.22
- HDAC7 (histone deacetylase 7): biochemical pActivity 5.33
- HDAC8 (histone deacetylase 8): biochemical pActivity 5.07
- HDAC9 (histone deacetylase 9): biochemical pActivity 5.28
